Disease: Goldberg-Shprintzen syndrome
Species: Xenopus tropicalis
Database: Alliance of Genome Resources disease annotations
Description: A syndrome characterized by intellectual disability, specific facial gestalt and Hirschsprung's disease and that has material basis in homozygous mutation in the KIAA1279 gene on chromosome 10q21.1.
Identifier: DOID:0060481
Synonyms: Goldberg-Shprintzen megacolon syndrome; GOSHS; KIFBP-related disorder
Parent terms: is a autosomal recessive disease; is a Hirschsprung's disease; is a syndrome; is a Craniofacial Abnormalities
Evidence codes: IEA electronic annotation

Associated genes (1):
- kifbp (kinesin family binding protein): implicated via orthology, IEA based on KIFBP (Hsa), Kifbp (Mmu), kifbp (Dre)
